microRNA set: UGGCUCU
Species: Mus musculus
Database: miEAA, miRBase Seed family mature

microRNAs (1):
mmu-miR-1291
